Organism: Mus musculus (genes given as human orthologs)
Source: Harmonizome dataset MPO Gene-Phenotype Associations
Set type: phenotype
Association: gene-phenotype associations from phenotyping studies of knockout mice
Measurement: association by various assays depending on phenotype

Genes (9):
FGF2, MAP2K1, OTULIN, DOCK1, PLXND1, PTK2B, ECSCR, HPRT1, ARHGEF4

Gene set: abnormal vascular endothelial cell migration
anomaly in the movement of endothelial cell or their precursors to the appropriate location in the body (Mammalian Phenotype Ontology, MP_0003544)
Link: http://www.informatics.jax.org/searches/Phat.cgi?id=MP:0003544
